ARHGDIB (Homo sapiens): relations recorded in MSigDB transcription factor motif sets

ARHGDIB has its expression controlled by ELF1; ELF2; ELK1; ETS2; ETV4; FOXM1; MECOM; MEIS1; PAX4; SMAD1; SREBF1; TEF; VSX1; ZHX2.